Relations of Homo sapiens GOT1 in curated interaction databases, through Pathway Commons

GOT1 interacts with A2ML1 (BioGRID) [PMID 33961781]; AADAT (BioGRID) [PMID 31536960]; ABI3BP (IntAct/BioGRID) [PMID 21988832]; ACAA1 (BioGRID) [PMID 33961781]; ACADVL (BioGRID) [PMID 33961781]; ACOT7 (BioGRID) [PMID 35008187]; ACP1 (BioGRID) [PMID 26344197]; ACP3 (BioGRID) [PMID 33961781]; AGA (BioGRID) [PMID 31536960]; AGTR1 (IntAct/BioGRID) [PMID 28298427]; AHNAK2 (BioGRID) [PMID 33961781]; AKR1B10 (BioGRID) [PMID 33961781]; AKR1C2 (BioGRID) [PMID 33961781]; ALAD (BioGRID) [PMID 33961781]; ALB (BioGRID) [PMID 33961781]; ALDH1A3 (BioGRID) [PMID 33961781]; ALDH3A1 (BioGRID) [PMID 33961781]; ALDH4A1 (BioGRID) [PMID 26344197]; ALDH7A1 (BioGRID) [PMID 26344197]; ALOX12B (BioGRID) [PMID 33961781]; ANKRD22 (BioGRID) [PMID 33961781]; ANXA1 (BioGRID) [PMID 33961781]; ANXA11 (BioGRID) [PMID 26344197]; ANXA6 (BioGRID) [PMID 22863883, 31536960]; ANXA8 (BioGRID) [PMID 33961781].
GOT1 interacts with APOA1 (BioGRID) [PMID 33961781]; ARF5 (BioGRID) [PMID 33961781]; ARHGAP1 (BioGRID) [PMID 33961781]; ARHGAP24 (BioGRID) [PMID 36168627]; ATL3 (BioGRID) [PMID 33961781]; BAP1 (BioGRID) [PMID 35446349]; BCL6 (BioGRID) [PMID 35008187]; BLVRA (BioGRID) [PMID 33961781]; BLVRB (BioGRID) [PMID 33961781]; C11orf54 (BioGRID) [PMID 26344197]; C3 (BioGRID) [PMID 33961781]; C4A (BioGRID) [PMID 33961781]; CALML3 (BioGRID) [PMID 33961781]; CALML5 (BioGRID) [PMID 33961781]; CAPG (BioGRID) [PMID 33961781]; CAPNS2 (BioGRID) [PMID 33961781]; CASP14 (BioGRID) [PMID 33961781]; CAST (BioGRID) [PMID 33961781]; CBR1 (BioGRID) [PMID 26344197]; CCR2 (IntAct/BioGRID) [PMID 28298427]; CCS (BioGRID) [PMID 26344197]; CD44 (BioGRID) [PMID 33961781]; CD9 (BioGRID) [PMID 33961781]; CDH1 (BioGRID) [PMID 33961781]; CDKN2A (IntAct) [PMID 34591642].
GOT1 interacts with CDSN (BioGRID) [PMID 33961781]; CFH (BioGRID) [PMID 33961781]; CHCHD4 (BioGRID) [PMID 31536960]; CHRAC1 (BioGRID) [PMID 22863883]; CLIC3 (BioGRID) [PMID 33961781]; CLIP1 (BioGRID) [PMID 33961781]; CMPK1 (BioGRID) [PMID 33961781]; CPA4 (BioGRID) [PMID 33961781]; CRABP2 (BioGRID) [PMID 33961781]; CRIP1 (BioGRID) [PMID 26344197]; CRYBG1 (BioGRID) [PMID 33961781]; CTSV (BioGRID) [PMID 33961781]; CUL4A (BioGRID) [PMID 32235678]; CYB5R3 (BioGRID) [PMID 33961781]; DAG1 (IntAct) [PMID 30914516]; DBNL (BioGRID) [PMID 33961781]; DCXR (BioGRID) [PMID 26344197]; DDAH2 (BioGRID) [PMID 33961781]; DMKN (BioGRID) [PMID 33961781]; DSC2 (BioGRID) [PMID 33961781]; DSG1 (BioGRID) [PMID 33961781]; DSG3 (BioGRID) [PMID 33961781]; DSP (BioGRID) [PMID 33961781]; DUSP14 (BioGRID) [PMID 33961781]; ECHS1 (BioGRID) [PMID 31536960].
GOT1 interacts with EGFR (IntAct/BioGRID) [PMID 20029029, 31980649]; ELOVL4 (BioGRID) [PMID 33961781]; EML2 (BioGRID) [PMID 33961781]; ENDOU (BioGRID) [PMID 33961781]; ENO2 (BioGRID) [PMID 31536960]; EPPK1 (BioGRID) [PMID 33961781]; EPS8L2 (BioGRID) [PMID 33961781]; ESR2 (BioGRID) [PMID 29509190]; EVPL (BioGRID) [PMID 33961781]; EZH2 (BioGRID) [PMID 36517590]; EZR (BioGRID) [PMID 33961781]; F2 (BioGRID) [PMID 33961781]; FAHD1 (BioGRID) [PMID 26344197]; FAM83H (BioGRID) [PMID 33961781]; FCHSD1 (BioGRID) [PMID 33961781]; FGA (BioGRID) [PMID 33961781]; FGB (BioGRID) [PMID 33961781]; FGG (BioGRID) [PMID 33961781]; FH (BioGRID) [PMID 26344197]; FLG (BioGRID) [PMID 33961781]; GAA (BioGRID) [PMID 26344197]; GAN (BioGRID) [PMID 33961781]; GDA (BioGRID) [PMID 33961781]; GFUS (BioGRID) [PMID 33961781]; GLOD4 (BioGRID) [PMID 26344197].
GOT1 interacts with GOT1L1 (IntAct/BioGRID) [PMID 28514442, 33961781]; GPT2 (BioGRID) [PMID 26344197]; GRB2 (IntAct/BioGRID) [PMID 31980649]; GSDMA (BioGRID) [PMID 33961781]; GSN (BioGRID) [PMID 33961781]; GSR (BioGRID) [PMID 31536960]; H1-5 (BioGRID) [PMID 33961781]; H2AC11 (BioGRID) [PMID 33961781]; H2AC13 (BioGRID) [PMID 33961781]; H2AC15 (BioGRID) [PMID 33961781]; H2AC16 (BioGRID) [PMID 33961781]; H2AC17 (BioGRID) [PMID 33961781]; H3-7 (BioGRID) [PMID 33961781]; HAL (BioGRID) [PMID 33961781]; HLA-B (IntAct) [PMID 17353931]; HMGCS1 (BioGRID) [PMID 33961781]; HMOX1 (BioGRID) [PMID 33961781]; HNF1A (BIND) [PMID 14988562]; HNF4A (BIND) [PMID 14988562]; HPRT1 (BioGRID) [PMID 22863883]; HSPE1 (BioGRID) [PMID 26344197]; HTRA2 (BioGRID) [PMID 26344197]; ICAM1 (BioGRID) [PMID 33961781]; IDH1 (BioGRID) [PMID 22863883, 31536960]; IGHM (BioGRID) [PMID 33961781].
GOT1 interacts with IGLC2 (BioGRID) [PMID 33961781]; IGLL5 (BioGRID) [PMID 33961781]; IL1RN (BioGRID) [PMID 33961781]; IL36A (BioGRID) [PMID 33961781]; IL36G (BioGRID) [PMID 33961781]; IL36RN (BioGRID) [PMID 33961781]; IQGAP1 (BioGRID) [PMID 33961781]; ITPR3 (BioGRID) [PMID 33961781]; IVL (BioGRID) [PMID 33961781]; JUP (BioGRID) [PMID 33961781]; KIF13B (BioGRID) [PMID 33961781]; KIF2C (BioGRID) [PMID 26344197]; KLK10 (BioGRID) [PMID 33961781]; KYAT3 (BioGRID) [PMID 31536960]; LAD1 (BioGRID) [PMID 33961781]; LCP1 (BioGRID) [PMID 33961781]; LGALS3 (BioGRID) [PMID 33961781]; LGALS7 (BioGRID) [PMID 33961781]; LGALS7B (BioGRID) [PMID 33961781]; LMNA (BioGRID) [PMID 32344865]; LRRK2 (IntAct) [PMID 31046837]; LTF (BioGRID) [PMID 33961781]; MACF1 (BioGRID) [PMID 33961781]; MACROH2A1 (BioGRID) [PMID 33961781]; MAPRE2 (BioGRID) [PMID 33961781].
GOT1 interacts with MAPT (IntAct) [PMID 35063084]; MCFD2 (BioGRID) [PMID 31536960]; MDH1 (BioGRID) [PMID 26344197]; MOV10 (BioGRID) [PMID 22658674]; MTAP (BioGRID) [PMID 22863883]; MVP (BioGRID) [PMID 33961781]; NAGK (BioGRID) [PMID 33961781]; NANS (BioGRID) [PMID 26344197]; NARS1 (BioGRID) [PMID 33961781]; NCCRP1 (BioGRID) [PMID 33961781]; NDRG1 (BioGRID) [PMID 33961781]; NECAP2 (BioGRID) [PMID 33961781]; NEFH (BioGRID) [PMID 33961781]; NIBAN2 (BioGRID) [PMID 33961781]; NME1 (BioGRID) [PMID 26344197]; NME2 (BioGRID) [PMID 26344197]; NQO1 (BioGRID) [PMID 26344197]; NT5C3A (BioGRID) [PMID 33961781]; NUP35 (BioGRID) [PMID 32344865]; NUTM2F (IntAct) [PMID 35016035]; NXF1 (BioGRID) [PMID 22658674]; OAT (BioGRID) [PMID 26344197, 31536960]; OSTF1 (BioGRID) [PMID 33961781]; OXCT1 (BioGRID) [PMID 31536960]; PC (BioGRID) [PMID 8349677].
GOT1 interacts with PDCD6IP (BioGRID) [PMID 26344197]; PEDS1 (BioGRID) [PMID 35831314]; PEDS1-UBE2V1 (BioGRID) [PMID 35831314]; PEPD (BioGRID) [PMID 26344197]; PGD (BioGRID) [PMID 31536960]; PGM2 (BioGRID) [PMID 33961781]; PHGDH (BioGRID) [PMID 26344197]; PIP4K2C (BioGRID) [PMID 33961781]; PIR (BioGRID) [PMID 26344197]; PITPNA (BioGRID) [PMID 26344197]; PITPNB (BioGRID) [PMID 26344197]; PKM (BioGRID) [PMID 33961781]; PKP1 (BioGRID) [PMID 33961781]; PKP3 (BioGRID) [PMID 33961781]; PLA2G4B (BioGRID) [PMID 33961781]; PLA2G4D (BioGRID) [PMID 33961781]; PLBD1 (BioGRID) [PMID 33961781]; PLEC (BioGRID) [PMID 33961781]; PLG (BioGRID) [PMID 33961781]; PLIN3 (BioGRID) [PMID 33961781]; PMVK (BioGRID) [PMID 33961781]; POF1B (BioGRID) [PMID 33961781]; PPIL3 (BioGRID) [PMID 26344197]; PPL (BioGRID) [PMID 33961781]; PPP2R5A (BioGRID) [PMID 33961781].
GOT1 interacts with PPP2R5B (BioGRID) [PMID 33961781]; PPP2R5C (BioGRID) [PMID 33961781]; PPP2R5D (BioGRID) [PMID 33961781]; PRKN (BioGRID) [PMID 35256949, 35509820]; PSMD10 (BioGRID) [PMID 33961781]; PSME2 (BioGRID) [PMID 33961781]; PTGR1 (BioGRID) [PMID 26344197]; PYCARD (BioGRID) [PMID 33961781]; QSOX1 (BioGRID) [PMID 33961781]; RAB14 (BioGRID) [PMID 33961781]; RAB25 (BioGRID) [PMID 33961781]; RAB5A (BioGRID) [PMID 33961781]; RAB5B (BioGRID) [PMID 33961781]; RAE1 (BioGRID) [PMID 26344197]; RBBP9 (BioGRID) [PMID 33961781]; RBM39 (BioGRID) [PMID 28302793]; RFK (BioGRID) [PMID 26344197]; RIGI (BioGRID) [PMID 32513696]; RPL6 (IntAct/BioGRID) [PMID 30021884]; S100A14 (BioGRID) [PMID 33961781]; S100A7 (BioGRID) [PMID 33961781]; S100A7A (BioGRID) [PMID 33961781]; S100A8 (BioGRID) [PMID 33961781]; S100A9 (BioGRID) [PMID 33961781]; S100P (BioGRID) [PMID 33961781].
GOT1 interacts with SBDS (BioGRID) [PMID 22863883]; SBSN (BioGRID) [PMID 33961781]; SDR16C5 (BioGRID) [PMID 33961781]; SDR9C7 (BioGRID) [PMID 33961781]; SERPINA3 (BioGRID) [PMID 33961781]; SERPINB1 (BioGRID) [PMID 33961781]; SERPINB2 (BioGRID) [PMID 33961781]; SERPINB3 (BioGRID) [PMID 33961781]; SERPINB4 (BioGRID) [PMID 33961781]; SERPINB5 (BioGRID) [PMID 33961781]; SERPINB7 (BioGRID) [PMID 33961781]; SERPINB8 (BioGRID) [PMID 33961781]; SFN (BioGRID) [PMID 33961781]; SHANK3 (IntAct/BioGRID) [PMID 21653829]; SHMT2 (BioGRID) [PMID 22658674]; SNX3 (BioGRID) [PMID 26344197]; SOD1 (BioGRID) [PMID 26344197]; SQOR (BioGRID) [PMID 33961781]; SRXN1 (BioGRID) [PMID 26344197]; STARD10 (BioGRID) [PMID 33961781]; STEAP4 (BioGRID) [PMID 33961781]; SULT2B1 (BioGRID) [PMID 33961781]; SYNGR2 (BioGRID) [PMID 33961781]; TALDO1 (BioGRID) [PMID 26344197]; TAP1 (BioGRID) [PMID 33961781].
GOT1 interacts with TF (BioGRID) [PMID 31536960, 33961781]; TGM1 (BioGRID) [PMID 33961781]; TGM3 (BioGRID) [PMID 33961781]; TGM5 (BioGRID) [PMID 33961781]; TJP2 (BioGRID) [PMID 33961781]; TMEM120A (IntAct/HPRD) [PMID 16169070]; TMEM40 (BioGRID) [PMID 33961781]; TNFAIP2 (BioGRID) [PMID 33961781]; TNIK (IntAct) [PMID 17353931]; TPI1 (BioGRID) [PMID 26344197]; TPPP3 (BioGRID) [PMID 33961781]; TRAP1 (BioGRID) [PMID 31536960]; TREX2 (BioGRID) [PMID 33961781]; TRIM29 (BioGRID) [PMID 33961781]; TRIM67 (BioGRID) [PMID 36215168]; TTC39B (BioGRID) [PMID 33961781]; TXNL1 (BioGRID) [PMID 33961781]; TXNRD2 (BioGRID) [PMID 31536960]; TYK2 (BioGRID) [PMID 31536960]; TYMP (BioGRID) [PMID 33961781]; TYMS (BioGRID) [PMID 22863883]; UBE2H (BioGRID) [PMID 22863883]; UBE2V1 (BioGRID) [PMID 35831314]; UBQLN1 (BioGRID) [PMID 33277362]; UFM1 (BioGRID) [PMID 26344197].
GOT1 interacts with VPS35 (BioGRID) [PMID 33961781]; WDR1 (BioGRID) [PMID 26344197]; WDR82 (BioGRID) [PMID 26344197]; XDH (BioGRID) [PMID 33961781]; YKT6 (BioGRID) [PMID 26344197]; YOD1 (BioGRID) [PMID 33961781]; ZNF185 (BioGRID) [PMID 33961781].